# de novo nicotinamide adenine dinucleotide biosynthetic pathway

Organism: Homo sapiens
Source: Rat Genome Database Pathway Ontology annotations
Evidence codes: TAS traceable author statement

Those metabolic reactions involved in the de novo synthesis of nicotinamide adenine dinucleotide (NAD), downstream of kynurenine metabolism of tryptophan degradation.

Genes annotated directly (5):
- NMNAT1 (nicotinamide nucleotide adenylyltransferase 1): TAS PMID:20007326
- NADSYN1 (NAD synthetase 1): TAS PMID:20007326
- NMNAT2 (nicotinamide nucleotide adenylyltransferase 2): TAS PMID:20007326
- QPRT (quinolinate phosphoribosyltransferase): TAS PMID:20007326
- NMNAT3 (nicotinamide nucleotide adenylyltransferase 3): TAS PMID:20007326

Identifier: PW:0001276
Synonyms: de novo NAD biosynthetic pathway
Parent terms: is a nicotinamide adenine dinucleotide biosynthetic pathway
